GO term: DNA synthesis involved in DNA repair
Species: Arabidopsis thaliana
Database: Gene Ontology annotations
Description: Synthesis of DNA that proceeds from the broken 3' single-strand DNA end and uses the homologous intact duplex as the template.
Identifier: GO:0000731
Parent terms: is a DNA biosynthetic process; part of DNA repair
Child terms with annotated genes: DNA synthesis involved in UV-damage excision repair (1)
Aspect: biological process
Evidence codes: IBA biological aspect of ancestor; IEA electronic annotation

Genes annotated directly (3):
- POLD4 (polymerase delta 4): involved in, IEA
- ICU2 (DNA-directed DNA polymerase): involved in, IBA
- AT1G24290 (AAA-type ATPase family protein): involved in, IBA

Further genes annotated to more specific terms (1):
POLD3
